Organism: Homo sapiens
Source: Gene Ontology annotations
Aspect: biological process
Evidence codes: IDA direct assay; IEA electronic annotation; IMP mutant phenotype; ISS sequence or structural similarity

Genes annotated directly (13):
- ARNT (aryl hydrocarbon receptor nuclear translocator): involved in, IEA
- CDKN2A (cyclin dependent kinase inhibitor 2A): involved in, IMP (has input EGR1) PMID:19057511
- GNL3 (G protein nucleolar 3): involved in, IMP (has input TERF1) PMID:22641345
- HDAC4 (histone deacetylase 4): involved in, IDA PMID:17696781
- MUL1 (mitochondrial E3 ubiquitin protein ligase 1): involved in, IDA (has input SUMO1; has input UBE2I) PMID:19407830
- PIAS1 (protein inhibitor of activated STAT 1): involved in, IDA PMID:17696781; IDA PMID:21965678; IEA
- PIAS3 (protein inhibitor of activated STAT 3): involved in, IDA PMID:17696781; IDA PMID:21965678
- PIAS4 (protein inhibitor of activated STAT 4): involved in, IDA PMID:17696781; IDA PMID:21965678
- RASD2 (RASD family member 2): involved in, ISS
- RWDD3 (RWD domain containing 3): involved in, IDA PMID:23469069; IEA
- SAE1 (SUMO1 activating enzyme subunit 1): involved in, IDA PMID:10187858
- TOLLIP (toll interacting protein): involved in, IEA
- UBA2 (ubiquitin like modifier activating enzyme 2): involved in, IDA PMID:10187858

GO term: positive regulation of protein sumoylation
Any process that activates or increases the frequency, rate or extent of the addition of SUMO groups to a protein.
Identifier: GO:0033235
Synonyms: positive regulation of sumoylation
Parent terms: is a regulation of protein sumoylation; is a positive regulation of protein modification by small protein conjugation or removal
Regulates: positively regulates protein sumoylation
